MP:0004465 degeneration of organ of Corti supporting cells
Mus musculus, Enrichr library MGI Mammalian Phenotype 2017

Set type: genes associated with a phenotype

Genes (9):
Atp8b1 Clrn1 Ercc6 Fbxo2 Gata3 Gfi1 Pou4f3 Slc26a5 Thrb
